Organism: Homo sapiens
Source: miEAA, miRTarBase mature

microRNAs (1):
hsa-miR-376c-3p

microRNA set: UGT2B15
